Disease: opioid abuse
Species: Danio rerio
Database: Alliance of Genome Resources disease annotations
Description: A substance abuse that involves the recurring use of opioid drugs despite negative consequences.
Identifier: DOID:11206
Synonyms: opioid use disorder; OUD
Parent terms: is a substance abuse
Evidence codes: IEA electronic annotation

Associated genes (32):
- oxt (oxytocin): implicated via orthology, IEA based on AVP (Hsa)
- slc1a2a (solute carrier family 1 member 2a): implicated via orthology, IEA based on Slc1a2 (Rno)
- grin2ab (glutamate ionotropic receptor NMDA type subunit 2A b): marker via orthology, IEA based on GRIN2A (Hsa)
- crhbp (corticotropin releasing hormone binding protein): implicated via orthology, IEA based on CRHBP (Hsa)
- drd4b (dopamine receptor D4b): implicated via orthology, IEA based on DRD4 (Hsa)
- oprd1a (opioid receptor, delta 1a): implicated via orthology, IEA based on OPRD1 (Hsa)
- creb1b (cAMP responsive element binding protein 1b): marker via orthology, IEA based on Creb1 (Rno)
- creb1a (cAMP responsive element binding protein 1a): marker via orthology, IEA based on Creb1 (Rno)
- rgs2 (regulator of G protein signaling 2): marker via orthology, IEA based on Rgs2 (Rno)
- grin2aa (glutamate ionotropic receptor NMDA type subunit 2A a): marker via orthology, IEA based on GRIN2A (Hsa)
- pdyn (prodynorphin): marker via orthology, IEA based on PDYN (Hsa), Pdyn (Rno)
- slc1a2b (solute carrier family 1 member 2b): implicated via orthology, IEA based on Slc1a2 (Rno)
- rgs4 (regulator of G protein signaling 4): marker via orthology, IEA based on Rgs4 (Rno)
- nr3c2 (nuclear receptor subfamily 3, group C, member 2): implicated via orthology, IEA based on NR3C2 (Hsa)
- oprm1 (opioid receptor, mu 1): implicated via orthology, IEA based on OPRM1 (Hsa)
- grin2ba (glutamate ionotropic receptor NMDA type subunit 2B a): marker via orthology, IEA based on GRIN2B (Hsa)
- pnocb (prepronociceptin b): marker via orthology, IEA based on Pnoc (Rno)
- galr1a (galanin receptor 1a): implicated via orthology, IEA based on GALR1 (Hsa)
- grin1b (glutamate ionotropic receptor NMDA type subunit 1b): marker via orthology, IEA based on GRIN1 (Hsa)
- nr3c1 (nuclear receptor subfamily 3, group C, member 1 (glucocorticoid receptor)): implicated via orthology, IEA based on Nr3c1 (Rno)
- grin2bb (glutamate ionotropic receptor NMDA type subunit 2B b): marker via orthology, IEA based on GRIN2B (Hsa)
- ncam1b (neural cell adhesion molecule 1b): implicated via orthology, IEA based on Ncam1 (Rno)
- avp (arginine vasopressin): implicated via orthology, IEA based on AVP (Hsa)
- drd4a (dopamine receptor D4a): implicated via orthology, IEA based on DRD4 (Hsa)
- oprd1b (opioid receptor, delta 1b): implicated via orthology, IEA based on OPRD1 (Hsa)
- ncam1a (neural cell adhesion molecule 1a): implicated via orthology, IEA based on Ncam1 (Rno)
- grin1a (glutamate ionotropic receptor NMDA type subunit 1a): marker via orthology, IEA based on GRIN1 (Hsa)
- galr1b (galanin receptor 1b): implicated via orthology, IEA based on GALR1 (Hsa)
- pnoca (prepronociceptin a): marker via orthology, IEA based on Pnoc (Rno)
- ankk1 (ankyrin repeat and kinase domain containing 1): implicated via orthology, IEA based on ANKK1 (Hsa)
- oprk1 (opioid receptor, kappa 1): marker via orthology, IEA based on OPRK1 (Hsa) | implicated via orthology, IEA based on OPRK1 (Hsa)
- drd4-rs (dopamine receptor D4 related sequence): implicated via orthology, IEA based on DRD4 (Hsa)
